microRNA set: seed development (GO:0048316)
Species: Arabidopsis thaliana
Database: miEAA, GO Annotations indirect mature

microRNAs (5):
ath-miR172d-3p, ath-miR173-5p, ath-miR169a-5p, ath-miR172b-3p, ath-miR172c
